Organism: Homo sapiens
Source: Enrichr library GWAS Catalog 2025
Set type: genes mapped to variants associated with a trait
Resource: https://www.ebi.ac.uk/gwas

Genes (686):
ABCA6, ABCB1, ABCC8, ABCC9, ABCF3, ABHD17C, ABO, ABR, ACAN, ACVRL1, ADAM12, ADAM17, ADAMTS10, ADAMTS14, ADAMTS19, ADAMTS3, ADAMTSL1, ADAMTSL3, ADAMTSL4, ADCY3, ADCY4, ADCY9, ADGRD1, ADGRG6, ADGRL4,
ADGRV1, AIF1, AKAP9, AKR1C4, AMPD3, AMZ1, ANAPC10, ANK3, ANKFN1, ANO1, ANTXR1, AOC1, AOPEP, AP2A1, AP3B1, APC, ARHGAP15, ARHGAP17, ARHGAP21, ARHGAP24, ARHGAP26, ARHGAP42, ARHGEF12, ARHGEF40, ARID4B,
ARID5B, ARL15, ARVCF, AS3MT, ASAP1, ASPSCR1, ASTN2, ASXL2, ATAD5, ATG13, ATP2B4, ATP5MC2, AUTS2, AXIN1, B3GAT3, B4GALNT3, BAHCC1, BAMBI, BBC3, BBOX1, BCKDHB, BCL6, BICD2, BIN1, BMP6,
BNC2, BOK, BRD10, BRICD5, CAB39L, CABLES1, CACNA1C, CACNA1D, CACNA1S, CACNA2D2, CALCOCO2, CAMKMT, CAMTA1, CAPZB, CAST, CASZ1, CBFB, CCBE1, CCDC146, CCDC171, CCDC192, CCDC3, CCDC62, CCDC88A, CCDC91,
CCN1, CCND2, CCND3, CD164, CDC16, CDCA2, CDK6, CDKAL1, CDKN1B, CELF6, CELSR2, CEP120, CEP192, CETP, CFAP299, CFAP61, CFLAR, CHD6, CHD8, CHGA, CHSY1, CIAO3, CLIC4, CMIP, CMKLR2,
CMSS1, CNBD2, CNOT4, CNTNAP5, COBLL1, COL14A1, COL15A1, COL1A2, COL24A1, COL27A1, COL4A2, COL5A2, COL6A2, COL9A2, COLEC11, COLGALT2, COMMD6, COP1, COX7A2L, CPS1, CPXM2, CPZ, CRADD, CREB5, CREBRF,
CRISPLD2, CSGALNACT1, CTRB2, CUL3, CUL7, CXXC5, CYBRD1, CYP20A1, CYP2C19, CYP2U1, DAAM2, DAB2, DAB2IP, DBF4B, DCST2, DCTN3, DDX23, DENND2A, DGKD, DGKH, DIPK1A, DIPK1B, DIS3L2, DLC1, DLG1,
DLK1, DLST, DNAAF10, DNAAF9, DNAH10, DNAH12, DNAJB4, DNAJC13, DNAJC27, DNM3, DNMT1, DNMT3A, DNMT3B, DOCK9, DOT1L, DPF3, DRAM1, DST, DTL, DYM, DYSF, E2F7, E4F1, ECE1, EDNRB,
EFEMP1, EIF2AK3, ELP1, EML1, ENPP2, EPAS1, EPB41L2, ERG, ERGIC2, ESR1, ETV6, EVA1B, EVC, EXD3, EXOC6B, EXOG, EXOSC5, EYA4, EZH1, FADS1, FAF1, FAM120AOS, FAM193B, FBLN2, FBXO11,
FBXW11, FES, FGF18, FGFR4, FGFRL1, FHIP1A, FHL2, FKBP10, FKBP7, FLT1, FNBP4, FNDC3B, FOXK2, FOXN2, FOXO3, FOXP2, FRK, FRMD5, FTO, FUBP3, GABPB2, GALR1, GAPVD1, GATAD2A, GCKR,
GCN1, GDF5, GFRA3, GH1, GHR, GHSR, GID8, GIGYF2, GIN1, GIP, GJB7, GLCCI1, GLI2, GLI3, GLIS3, GLS, GNA12, GNAS, GNGT1, GPHN, GPR139, GRB10, GREB1L, GRK5, GRM4,
GUCY1A1, H1-10, HABP4, HAPLN3, HDAC9, HEATR3, HEMK1, HERC4, HEXIM1, HEY2, HGFAC, HHIP, HIF1AN, HLA-B, HLA-DMA, HLA-DRB1, HMCN1, HMG20B, HMGA1, HMGA2, HNRNPM, HORMAD2, HOXC5, HOXD11, HPN,
HSD17B11, HSPA2, ICE1, ID4, IGF1R, IGF2BP3, IL11, IL16, IL17RC, INO80, INO80B, INS-IGF2, INSR, INTS7, IP6K3, IRS1, ITCH, ITGB6, ITSN2, JAG1, JAK1, JARID2, JAZF1, JDP2, JPH2,
JUND, KBTBD2, KCNE4, KCNIP4, KCNJ12, KCNJ15, KCNJ2, KCNK5, KCNMB4, KCNQ1, KDM2A, KHNYN, KIAA1614, KIAA2012, KIZ, KLF13, KLF7, KLHL21, KLHL25, KLHL29, KLRG1, KMT5A, KY, L3MBTL3, LAMA2,
LAMC1, LCORL, LETM2, LILRB5, LIN28A, LLGL1, LMF1, LMNA, LMOD1, LMTK1, LMX1B, LOXL2, LRMDA, LRP1, LRRC69, LRRC71, LTBP1, LTBP4, LTO1, LUZP1, MAFK, MAN1C1, MANBAL, MAP2K6, MAP2K7,
MAP3K3, MAPK9, MAPKBP1, MAPT, MARK3, MASP2, MAX, MBNL1, MDM4, MECOM, MEGF10, MERTK, METTL8, MFAP2, MGAT3, MGRN1, MIER1, MLXIP, MMP14, MMP16, MMP24, MMRN1, MNT, MOBP, MPDZ,
MPPED2, MRTFA, MSRB3, MTMR2, MVB12B, MYEOV, MYLK4, MYMK, MYO1C, MYO9B, MYPN, NBPF9, NCOA6, NCOR2, NCR3, NDST1, NEDD4, NEO1, NEURL4, NF1, NFATC1, NFATC4, NFIC, NFKBIA, NHEJ1,
NIBAN1, NIPSNAP1, NOS3, NOSTRIN, NPR3, NR3C1, NRDC, NTAN1, NTAQ1, NTN1, NUCKS1, NUCLEOLIN, NUDT6, NUTM2F, OLFM2, OR2H2, OR8H2, PABPN1, PAM, PAPPA, PAPPA2, PARD3, PARP12, PASK, PCBP1,
PCED1B, PCGF3, PCGF5, PCNX4, PDCD11, PDE10A, PDE11A, PDE1A, PDE3A, PDGFC, PDLIM4, PECAM1, PEPD, PHC2, PHC3, PHF21A, PHF5A, PIEZO1, PIK3R1, PIP4K2B, PITPNM2, PITX1, PKD1, PKN2, PLA2G3,
PLA2G6, PLAG1, PLCE1, PLCL1, PLEKHA1, PLIN4, PLVAP, PML, PNKD, POLA2, PPARD, PPARG, PPIF, PPL, PPM1J, PRICKLE1, PRIM1, PRKCA, PRKCE, PRKG1, PRLR, PROCR, PRRX1, PRTFDC1, PSKH1,
PSMD2, PTCH1, PTK2, PTP4A2, PTPN1, PTPN13, PTPN14, PTPRU, PUM2, PXMP4, PYGO1, QSOX2, RAB22A, RALGPS1, RBL2, RBPJ, RECQL5, RERE, REST, RFC1, RIC8B, RIN3, RNF123, RNF144B, RNF169,
RNF183, ROCK2, RPL23A, RPN2, RREB1, RRP15, RSPO3, RUNX1, RYR1, SATB2, SBF2, SCAPER, SCARF2, SCMH1, SCUBE1, SDCCAG8, SEC23IP, SEC24D, SEPTIN14, SERPINA1, SF3A3, SFRP1, SH2B3, SH3GL1, SHOX2,
SIL1, SIM2, SKI, SKP2, SLC16A9, SLC1A5, SLC20A2, SLC22A3, SLC26A8, SLC27A6, SLC30A1, SLC38A1, SLC38A2, SLC39A5, SLC43A2, SLC44A2, SLC4A1, SLC7A1, SLC8A1, SLC9A4, SLIT3, SMAD3, SMAD6, SMARCA5, SMCO3,
SMOC1, SMOX, SNRPC, SNU13, SNUPN, SNX11, SNX13, SOAT2, SORT1, SOX5, SP3, SPAAR, SPATA17, SPC24, SPG7, SPPL3, SPRED2, SPSB3, SSH2, STAU1, STC2, STRN, STX10, SUPT3H, SUSD5,
SYNE1, SYT17, TACC3, TANC2, TASOR, TBCA, TBL2, TBX3, TEAD3, TECPR2, TENT5A, TESC, TET1, TET2, TGFB2, TGFBR3, TGIF2-RAB5IF, THRB, TIAM2, TIPE3, TLCD3B, TLE1, TLK2, TLN2, TMEM171,
TMEM176B, TMEM204, TMIGD1, TNC, TNKS2, TNNT3, TOP2A, TP53, TPSAB1, TRA2B, TRAM2, TRIM71, TRIP11, TRPS1, TSPAN9, TSR1, TTC27, TTC7A, TTLL5, TULP4, UBE2I, UBR1, UHRF1, USP10, USP53,
USP7, UVSSA, VAMP5, VCAN, VGLL4, VMP1, VRK2, VSIG10L2, WASHC3, WNT4, WNT7B, WNT9A, WSCD2, WWC2, WWP2, XKR7, XPO4, ZBTB2, ZBTB26, ZBTB38, ZBTB4, ZFAT, ZFHX4, ZFP64, ZHX2,
ZNF165, ZNF420, ZNF438, ZNF469, ZNF512, ZNF576, ZNF608, ZNF628, ZNF800, ZNF827, ZSWIM6

Set: APPENDICULAR LEAN MASS
